Organism: Homo sapiens
Source: Harmonizome dataset DISEASES Text-mining Gene-Disease Association Evidence Scores
Set type: disease
Association: gene-disease associations from automated text-mining of biomedical literature
Measurement: association by text-mining

Genes (34):
ALPG, ALPP, ALPL, GGT2P, ELOVL6, CRP, GRHL1, EVL, SBDS, TARP, SLC4A4, TREM1, NAA50, LBP, ALB, CLEC3A, CLEC2B, FN1, CLEC10A, BPI, PTGIR, F2, OR4F29, ADAM17, PPT1,
FOXM1, TLR4, GGT1, SCN5A, CTSC, PER2, HMGA2, CBS, PER1

Set: acute cholangitis
